Organism: Xenopus laevis
Source: Alliance of Genome Resources disease annotations
Evidence codes: IEA electronic annotation

Associated genes (2):
- slc7a5.L (solute carrier family 7 member 5 L homeolog): marker via orthology, IEA based on SLC7A5 (Hsa)
- slc7a5.S (solute carrier family 7 member 5 S homeolog): marker via orthology, IEA based on SLC7A5 (Hsa)

Disease: large cell neuroendocrine carcinoma
A lung large cell carcinoma that derives from neuroendocrine cells.
Identifier: DOID:0050872
Parent terms: is a large cell carcinoma; is a lung large cell carcinoma
